microRNA set: chloride transmembrane transport (GO:1902476)
Species: Rattus norvegicus
Database: miEAA, GO Annotations indirect mature

microRNAs (1):
rno-miR-92a-3p
